ESCRT III complex
Saccharomyces cerevisiae S288C, Gene Ontology annotations

A complex with membrane scission activity that plays a major role in many processes where membranes are remodelled - including endosomal transport (vesicle budding), nuclear envelope organisation (membrane closure, mitotic bridge cleavage), and cytokinesis (abscission).

Identifier: GO:0000815
Parent terms: is a ESCRT complex; is a membrane protein complex; part of endosome membrane
Aspect: cellular component
Evidence codes: IBA biological aspect of ancestor; IDA direct assay; IEA electronic annotation; NAS non-traceable author statement

Genes annotated directly (7):
- CHM7 (phosphatidic acid-binding protein CHM7): part of, IBA
- DID2 (Did2p): part of, IBA
- DID4 (ESCRT-III subunit protein DID4): part of, IDA PMID:12194857; NAS PMID:23063125; IBA
- SNF7 (ESCRT-III subunit protein SNF7): part of, IDA PMID:12194857; NAS PMID:23063125; IBA; IEA
- VPS20 (ESCRT-III subunit protein VPS20): part of, IDA PMID:12194857; NAS PMID:23063125; IBA
- VPS24 (ESCRT-III subunit protein VPS24): part of, IDA PMID:12194857; NAS PMID:23063125; IBA
- VPS60 (Vps60p): part of, IBA
